regulation of vascular associated smooth muscle contraction
Sus scrofa, Gene Ontology annotations

Any process that increases the frequency, rate or extent of vascular smooth muscle contraction.

Identifier: GO:0003056
Synonyms: regulation of vascular smooth muscle contraction
Parent terms: is a regulation of smooth muscle contraction; is a regulation of vasoconstriction
Regulates: regulates vascular associated smooth muscle contraction
Child terms with annotated genes: negative regulation of vascular associated smooth muscle contraction (1); positive regulation of vascular associated smooth muscle contraction (1); regulation of artery smooth muscle contraction (1)
Aspect: biological process
Evidence codes: IEA electronic annotation; ISS sequence or structural similarity

Genes annotated directly (2):
- ATP2B1 (ATPase plasma membrane Ca2+ transporting 1): involved in, ISS
- ZDHHC21 (zinc finger DHHC-type palmitoyltransferase 21): involved in, IEA

Further genes annotated to more specific terms (3):
DOCK5 MYLK CALHM5
